# PMC5728719-elife-28415-fig4-data1.xlsx-DEG Info Trailblazer Dn txt-Name

Organism: Homo sapiens
Source: Enrichr library Rummagene signatures
Set type: gene sets mined from supplementary tables of open-access papers
Resource: https://rummagene.com/

Labelled down (311):
ABI3BP, ACACB, ACBD7, ACOT12, ACSL5, ACSL6, ADAMTSL1, ADCY7, ADRA2C, AGR3, AMIGO2, AMIGO3, AMPH, ANKDD1B, ANKFN1, ANXA10, AOAH, APC2, APOH, ARHGAP15, ASAP3, ASB14, ATP7B, B3GNT7, BATF,
BCHE, BCL2L14, BPIFB3, BTBD17, CA13, CABP7, CAPN9, CBLN4, CCDC170, CCDC180, CDH10, CDH7, CDHR4, CFAP65, CFAP99, CHGA, CHRNA10, CHRNA3, CLDN10, CNGB1, CNKSR3, CNP, CNTN1, COL20A1, COL25A1,
COL6A2, COL9A3, COMTD1, CORIN, CPA6, CRHR1, CRISPLD2, CRP, CRYAB, CRYBA4, CYP21A1P, CYP21A2, DACT2, DAZ1, DAZ2, DAZ3, DAZ4, DAZL, DCLK1, DIPK1A, DLX1, DLX5, DLX6, DMRT1, DNAJC28,
DOCK8, DRAXIN, DSCAM, DTX4, ECRG4, EDNRB, ELAVL2, ELF3, ENC1, EOMES, EPHA4, ERP27, ESPN, ETNK2, EVA1A, FABP7, FAM181A, FAM20C, FGD4, FHL5, FOXD1, FOXN1, FRMPD1, FSTL5, FYB2,
GABRA1, GABRE, GAL, GAL3ST1, GASK1A, GBE1, GDF10, GDF2, GDPD4, GLIS3, GNA14, GNG13, GNG4, GPC6, GPM6A, GPM6B, GPR139, GPR37L1, GRIA4, GRM1, GTSF1, HABP2, HBEGF, HCN2, HES5,
HES6, HMGCS2, HMX2, HORMAD2, HOXA2, HOXD3, HS3ST6, HTRA1, HTRA3, IL12RB2, ITGB2, ITGB3, ITPK1, JAK3, KCNG1, KCNJ3, KCNMB4, KCNU1, KIF19, LHCGR, LINC02210-CRHR1, LMX1A, LMX1B, LOXHD1, LRRC3B,
LTK, MAB21L1, MAB21L2, MAMDC2, MAP3K15, MAPK8IP1, MARVELD3, MAT1A, MATN1, MC1R, MCOLN3, MEGF10, MEOX2, MGAT5B, MKX, MLC1, MMP17, MMRN1, MOCOS, MOXD1, MPEG1, MPZ, MSX1, MTERF2, MYBL1,
MYLK, MYT1L, NEU4, NEURL1, NEURL1B, NEURL2, NEUROD1, NFATC1, NGF, NMUR1, NOL4, NPFFR2, NPHS2, NR2F1, NR4A2, NRAP, NXPH1, NYAP2, OCA2, ODAD2, OLFM1, OLIG3, OPRL1, OTOGL, PADI3,
PAG1, PAX3, PCP4, PHF21B, PHYHIPL, PKDCC, PLCD3, PLEKHS1, PLIN5, PLP1, PLS1, PPM1J, PPP2R2C, PRDM12, PRL, PROCA1, PROK2, PRSS56, PRSS57, PSCA, PSD2, PTPN6, PTPRR, PURG, RAB44,
RAB7B, RBP4, RDH8, REEP6, RFX4, RGR, RGS8, RLBP1, ROS1, RPH3A, RPP25, RPRML, RSAD2, RSPO3, RTN4RL1, RXRG, SAMD5, SAMSN1, SCGN, SEC16B, SELP, SEZ6L, SLC12A3, SLC14A2, SLC1A3,
SLC45A2, SLC4A10, SLC6A1, SLCO2A1, SLCO4A1, SLITRK5, SMPD3, SNX22, SOX10, SOX2, SPATA4, SPRY4, SSTR1, SSTR3, ST18, ST6GALNAC1, ST8SIA3, STAP1, STK31, STK36, SULT1C3, SULT1C4, SUSD3, SYN3, TAFA1,
TAGLN3, TAT, TEKT2, TFAP2A, TFAP2B, TFAP2C, TFAP2E, TLX2, TM6SF2, TMC5, TMEM117, TMEM156, TMEM255B, TMEM45A, TNC, TNNT3, TOGARAM2, TRARG1, TRIM66, TRIM67, TRPC7, TRPM2, TRPM8, TRPV4, TSPAN10,
UPP2, WDR27, WDR72, WNT7B, WSCD2, YJEFN3, ZBBX, ZIC1, ZMAT4, ZNFX1, ZPLD1

Study: PMC5728719
